Gene list: Motor nucleus of trigeminal
Species: Mus musculus (genes given as human orthologs)
Database: Harmonizome dataset Allen Brain Atlas Adult Mouse Brain Tissue Gene Expression Profiles
Set type: tissue
Association: gene-tissue associations by differential expression of gene across tissues
Measurement: gene expression by in situ hybridization

High expression (949):
NCF1, ANKRD9, TMEM126B, DMP1, TSKS, TXNRD1, GEMIN8, OSTF1, KCNRG, CEP295, ZNF449, RHBDD3, ITGA9, THRSP, HDDC2, RWDD1, NINJ1, CRYGN, TRIAP1, ABCA1, ABHD17A, IGSF10, KIF6, RASSF10, CALR,
WWP1, BCL2L13, RNF113A, SCAMP1, TFEB, NIF3L1, CYREN, GTF2A1L, CD55, MAEA, KCNJ14, GORAB, VSX1, WDR7, CIDEC, FGF1, DDX56, PARD3B, BLZF1, PRPF8, XK, SNRNP25, NSRP1, UTS2, DDX10,
EID3, ESRP2, ZGRF1, L3MBTL4, RBAK, STAR, DIAPH1, OSBP, ORAI1, KLHL6, TINF2, ORC1, TTC36, DFFA, JAK1, SUPT4H1, RAMAC, NXPE3, ARL16, EIF1AX, ATP6V1H, SFTPC, KLHL27, SLC25A30, COQ10A,
FBXL18, UBE4A, CHODL, SLC41A2, TPD52L3, SPIRE2, AP1M1, MRPL21, STK32A, CPA2, RPP30, GEM, KNOP1, SHISAL2B, RRN3, NOL9, XKR6, TMEM86B, CCT3, CFL2, MTIF3, POLG2, TRAPPC12, RIOX1, HTRA4,
CDX4, PGAP4, SLC35F3, MEA1, SMC1A, MUTYH, CXCR3, AP1AR, KLK14, HGSNAT, LGMN, EVPL, SKIC2, MUC5B, PRIMPOL, PPIG, USP20, LAYN, GAL3ST1, AHNAK2, UFD1, ABCA5, EEF1AKMT2, TAPT1, CACYBP,
TIMM10, PACRG, LRRC26, ADIPOR1, NABP1, CPEB1, ZNF146, FITM2, CDA, TMEM14A, GANC, NKIRAS1, CMPK2, KLHL40, WDR59, HIBCH, BUD23, ARL4C, MAGEA11, LYG2, EDEM3, RUVBL2, TNS1, CRYGS, ARHGAP9,
CHPF, CCDC198, POLH, DPYSL3, CHD9, PFN3, EPC2, PMS2, RPGRIP1L, IL40, RMC1, NME1, DTX3L, CCDC9B, PDCD6IP, G6PC3, ANGEL1, PDGFD, SPDYA, TAB3, CEP250, MOB2, RADX, AGTPBP1, SENP5,
ZSCAN22, DHDDS, ANO10, TRAPPC1, NDUFB2, RPF1, SARM1, SEC14L4, CCDC124, UPP2, HARS1, WTAP, PYGB, POLR1F, LGI3, HELQ, HAPSTR1, FES, CCDC186, MSN, P2RX6, CD2AP, TANGO6, MOCS3, SRP19,
SAP30L, HSPB8, BCL2, ABCF2, PAPPA, BOD1, SLC2A8, SS18L2, STAM, GXYLT1, DACH2, TBC1D5, CDK8, MCAM, LPCAT2, MTAP, MED21, TRIM38, TIMM8A, SLC5A7, TMEM87A, RPAIN, TNFSF13B, NIPBL, PLAU,
GPR107, TM2D1, CCDC191, VAMP3, MVB12A, SCRN3, COX6B1, CCDC110, FAM228A, ARHGEF18, AP1G2, PTGDR2, SNRPD1, BET1L, CD151, PROSER1, GRAP, CFAP184, UTS2B, UPK3BL1, CAPN2, PKN3, TTK, GLYAT, CEP152,
CKAP5, EMID1, HOXC10, UTP14A, FAM120B, FAM8A1, TASL, MAK16, NDUFC2, IZUMO3, CTHRC1, EXTL2, SIMC1, R3HCC1L, DEXI, ENTPD3, CISD3, C1orf159, SHISA4, CYP27B1, PAQR7, PSMB2, ABCA6, NOP14, CAST,
MRPS18A, DPCD, KLF14, MISO1, C2orf69, VCPIP1, NBAS, MRPL54, PHTF1, WARS2, MRPL17, POLL, GTPBP3, ST13, MEP1B, SCRN2, HSPB1, ELMOD2, VIRMA, SMCO2, BCHE, CIT, CAPZB, CAPN1, DNAJC15,
EPB41L3, PPL, IP6K3, TREX2, PMP22, KLRG1, CASP14, LZTS2, DARS1, DQX1, FERMT3, IMPA1, PSMD6, RGP1, IPO11, MMP1, MTM1, SLC60A2, HIF1AN, KLHDC9, ABCA9, MSC, SHCBP1, CHCHD7, UBR1,
GLRX, GGA3, ZNF420, NDUFA9, SMIM20, NOG, PWWP2B, TMEM121, TMEM207, STK39, GYG1, ITM2A, HMCN1, FAM135B, H1-3, TBC1D19, FBXL15, CYB5R1, IPO8, TREML2, MAP1B, ANKRD35, SLC25A25, TMEM102, UQCRHL,
TGM1, SNIP1, TMX3, SLC7A2, MPI, MROH9, CDKN3, TYW1, AREG, SMIM19, EHD3, C2CD2, GOLPH3, C5orf47, NEUROD4, HSPB6, MFSD8, TDRP, GSR, SLC7A14, SEM1, PARVA, PARP2, DAZAP2, CREBL2,
CCDC87, PTCD3, RSL1D1, PHOSPHO1, C9orf72, PRAF2, APMAP, GPSM1, ANXA2, BEND6, MRPL47, WNK4, REL, TMPRSS12, COMMD9, HFE, CSRP3, RFT1, TEX35, LNX1, HSPB2, SULT2B1, ZFYVE9, OR4B1, HSDL1,
HPN, DNPEP, GBP2, SMIM1, NHS, TTC23, TSEN15, PHIP, GULP1, DEF6, MFAP3L, TRIM72, THNSL1, RTF2, ITGBL1, MRM1, BTBD2, SLC9A7, CLIC3, TCF15, UROS, RAB39B, IGHMBP2, ARL14EP, TMX2,
ZNF526, ATP8A2, CAD, INSR, LRP12, CCR9, CKB, PIGO, ABHD6, TULP1, GUK1, RAD23A, RBM41, TMEM184C, ANAPC1, BRIX1, TRIM42, MOGS, TMEM43, PCYOX1L, P2RY2, IKBKG, CCDC158, NXT1, SHROOM4,
ENTPD7, ARMCX1, MPHOSPH9, SLC37A4, SCAMP2, AHDC1, C5orf15, SPARCL1, ATP5MF, KBTBD3, SPPL2C, METAP1, PIN1, MTHFD1, APOBR, CLCN6, DMRT3, CST8, POMT1, FLT4, FAM221B, TNNI1, CHP1, ADRA1A, FDXR,
RAD1, TSC22D3, SCAPER, EDF1, UBE3D, MPHOSPH8, LRRC61, ABCC10, KHK, NUFIP2, CBY2, TRIM16, FDXACB1, TRMT10A, TMCO6, SLC35F2, ABCB9, CNOT11, STX8, USP14, PUS7L, SLC27A3, EIF3L, ING3, FSAF1,
AGTR2, H1-6, ENPEP, TAL2, SRXN1, FNDC10, KLF12, INO80D, LGALS1, AP2M1, WDR81, PLSCR5, FUNDC2, CERS1, ANXA4, NAXE, ASXL1, ITPR3, TUFT1, C1orf116, BCAS1, GREB1, FAM13C, ADAM19, EXOC4,
PFDN2, FGF18, NIPA1, PAQR4, STX18, MRPS10, TEX26, SPATA21, CAT, CCDC85B, SLITRK4, HAUS3, COASY, ATP6V1G1, UBE2D3, IL13RA2, UHMK1, VGLL4, C5orf63, TPP2, DYNLT1, GBF1, SCO1, B3GALT5, NEFH,
TNFAIP3, CD164L2, PSMD12, ADAM23, HAS3, BRAT1, SPA17, TARS2, MAP3K9, RPS6KB1, SELE, MSANTD1, TRADD, PAQR8, SALL2, RALA, ST6GALNAC1, LPIN3, APOBEC2, MRPL46, PRDM4, FCHSD2, ZNF689, MDH1, ATG2A,
CALCB, GPR68, PCYT1A, BICD1, CARD19, TSPAN12, TNK2, GPC1, AGMAT, POLRMT, DIPK1B, STIP1, MCU, HPS3, RAB3IP, UBE2L6, C8orf58, ATP5MK, NDUFB6, SOCS5, CLEC6A, SIRT1, WDR35, MARK1, ANGPTL4,
MARCHF5, ZNF454, HSD17B7, ITPRIP, UFM1, PPP1R3G, IDI1, CHST6, RICTOR, TTC33, ARHGEF11, MYPOP, CEP290, ITPR2, FBXW10, UBLCP1, GUCD1, LRRC8C, LYRM1, GXYLT2, EPRS1, WASHC3, SLC18A3, VPS41, PARM1,
DCUN1D5, TMEM14C, HEXIM2, CYP4F2, TNKS, MLEC, SLC45A4, CAMK1D, GLRA4, DHX36, DIS3, CFAP107, EEF1AKMT1, ZIK1, TRAPPC4, WDFY2, LTB, UBQLN4, CDR2L, ZSWIM2, NRG3, RET, VMP1, ME1, EIF4E,
COQ3, SCN4A, TVP23A, SCRG1, S100A10, KCTD15, ZWINT, KLF8, NDUFB5, SAXO6, P2RX5, SAMM50, PPP2R2A, ARMC3, TUBB1, BCAP31, SLC38A12, DYNC1LI2, SAT1, EIF2AK1, NPHS1, SLC26A9, POLM, CMC1, TMEM185A,
SACM1L, GYS1, ETF1, ATP23, LCORL, LARP4, SERPINA3, CYTH4, SERPINE1, SEC23IP, ATP6V1G3, SYNDIG1, SNN, PFDN1, PTRH1, HECW1, FGF17, ECSCR, SPP1, HTRA1, TRPM2, ZCRB1, SYNC, NARS1, FGD1,
WNK1, ACOX2, GPR34, MRPL22, COQ6, PEX5L, BIN1, PIR, PLBD2, ZMYM1, NELFB, AGPS, HEATR3, RNF223, FYB2, NSUN2, KRT13, C6orf47, NFKBIZ, SPEM1, ORC3, EBAG9, CFAP70, PCYT2, AP4B1,
SDF2, ZDHHC1, RAPGEF1, CD99L2, CELSR2, CCDC154, LAMTOR2, SPR, ZNF8, NT5C3B, TRAF3IP3, LOC728637, USP53, UVRAG, RIMKLA, SGCA, ZNF354B, GIP, SIAE, MRPS18B, MYO18A, CARS1, DNAJA1, COPS8, USP5,
RABGEF1, ISCU, DOK3, DYNLT3, VPS36, LYPLA2, MON1A, LCP2, C3orf62, RUVBL1, CFAP20, NDUFA8, ITGA2, ZDHHC3, SLBP, YEATS2, POR, LRRC75B, ZC3HAV1L, ATP9A, DCK, NEFL, PSD4, CCDC43, MAP7D2,
CHRNA3, HPD, RAB3GAP1, ACP1, ACSL5, MED20, ARL6IP1, CPN2, TP63, ADAMTS14, ARHGAP15, AARS1, MTRES1, HMBOX1, CDV3, CPM, COX6A1, PHYHIPL, SPRY3, MYOM2, HDLBP, SDHD, ZFP30, DAB2, MAP3K13,
C17orf67, LYPLA1, EIF3B, CFAP276, SLC10A4, DDX47, ORC5, PLIN5, SEC13, RND3, TMEM41B, CTSW, ASXL2, EIF1AD, KRT25, GIMAP1-GIMAP5, EMC9, FCMR, CREB3, GLS2, CLINT1, ZCCHC2, SYDE1, MYBL1, HR,
RGR, TAS1R1, RPS18, SCGB1A1, MRPL52, ADRA2C, EAF1, C18orf32, ZNF367, EIF5A2, TELO2, DYNLRB1, ARL14EPL, TDP2, SMYD4, CCDC70, NCBP3, TMEM150B, FBLN7, PGS1, KPNA4, MYADML2, PDRG1, CSK, RHOV,
CLMB, GLIS2, TSLIG1, SAXO5, TMEM147, PRMT9, NOL12, NOTUM, CPT1B, OSGEPL1, AKAP14, SURF2, NSMAF, ANXA9, ACKR1, PARG, SPP2, SIN3B, ACE2, MXD3, TSSK1B, EPHB2, ADAM15, C2orf80, RHBDD1,
MICU3, EXOC2, SF3B4, PIDD1, AP4E1, NDUFS8, CBR4, ANO4, RP1, APLN, IKZF3, PSMB1, TEN1, CD70, DDX24, NICN1, PDE12, HMGXB4, MIPOL1, SPRR3, ZC3HC1, NFIC, TMEM165, DCAF5, ZKSCAN8,
METTL13, ATXN7L2, TUBB3, PRDX5, LYZL6, GADD45GIP1, BICD2, USP8, NPEPL1, FIG4, ABCA3, SYMPK, DUSP29, ARFGEF1, PSTPIP1, NAPG, GALC, BLOC1S6, GPR45, LSM3, BECN1, PSMD7, HPS6, CHRM2, APLP1,
AGTRAP, ACYP2, KIZ, CPEB3, CTSE, IFNGR1, CSGALNACT2, PARP3, ARHGAP23, PGM1, ADAMTS3, AK8, ATP5F1D, ITGB1BP2, HADHA, CPNE1, DDHD2, LIG3, WDR19, MTA3, NOP10, ENTPD2, NSG1, BEST1

Low expression (640):
TREM1, CSHL1, FJX1, UNK, PCDHGA10, HOOK1, GATA2, ACKR2, CUL4B, SPNS3, ARL4A, RBPMS, KDM6A, NUPR1, PDGFRA, NOS3, COL9A3, PRG2, SOX4, PNRC2, HOXA9, SLC6A6, GPR161, PCDHGA12, F11R,
PPIC, LOC152586, DNAH2, DNAI3, SSH2, OR2T1, ID2, SLC1A3, FOXD1, CCDC15, RTN4RL1, LAMA4, FBXL16, TRPC4, C1QTNF2, FZD4, CCSER1, SBF2, TOP2B, MYOD1, FOS, ZC3H12B, SUSD5, AMER3, ADAM17,
GLCE, PPP1R16A, XRCC2, MIDN, C1orf21, OR6A2, RPS10, FAM219B, ID3, MANSC4, ATF5, RHBDF1, KAT8, D2HGDH, SESTD1, SLURP1, ZNF292, LINGO2, TOM1L1, TENT2, TPM3, POLQ, OLFML1, FRAS1, CHRM4,
ACVR2A, MFSD2B, BSX, RELN, HEG1, SYNPO, TEK, C1QB, GRIK5, LHX9, PRPH2, MYRIP, CPNE2, TXNIP, BAHCC1, TTC14, TMEM176B, PIM1, ARID5A, DNAAF6, IYD, IP6K2, BCL11A, CRYZL1, TIPE1,
NCOR1, FSHR, DAPP1, ZC3H6, TCP11L2, RELL1, MANSC1, BTG4, EP300, LAMC1, CIMIP2B, COMMD3-BMI1, GEMIN4, ZNF667, CXorf66, PLIN2, PRF1, UTP15, C1QTNF4, TRAK2, DAPK2, ZEB2, SMAGP, PTBP1, FOXF2,
ARSB, SYT1, TBC1D21, SH3KBP1, GABRG3, KLF4, OTOG, NR4A1, FCGRT, STON1, MARCKSL1, MTPN, WNT5A, GDF1, NFATC2IP, LHFPL1, MAP3K19, PSMB10, CD300E, COL8A2, CHD2, ZMYM3, ARSK, NEURL4, COL9A2,
SP4, CRTC3, BEX4, PHC1, KIT, HEXB, CXADR, FADS1, PCDHA9, DCAF12L2, TAF6, MINDY4, CDH11, PDE4B, CALB1, RBFOX1, GPR19, IL10RB, DDX5, GSX1, SLC10A1, MPZL3, STARD7, SLC6A20, NFYA,
RAD51D, PPCDC, TNFRSF19, PCDHGA1, CHRM1, AUTS2, ZPR1, CLMN, GABPB2, CTSS, FAM217A, GPR26, MESP2, IGFBPL1, MEIS3, KL, HIC1, TGFB2, DXO, PCDHGA3, HMGB4, PCDHGA11, TFAP2D, EFCAB6, TMEM72,
TCF4, LHX2, KLRB1, CORO2B, TMEM171, CDC42EP4, ARHGAP33, CCL5, BAG4, ITGA1, OR5J2, GPR142, CDKN1B, SH3RF3, PABPN1, XCL1, GTF2I, PLCB3, FAAP100, ITGAE, RNF169, AGAP2, GNB2, PCDHGA9, TXLNB,
DSCAML1, XBP1, L3HYPDH, OR5I1, ARGLU1, RNF2, ARHGAP17, MALT1, TRIB3, MCM6, CPNE5, XYLT2, PTX4, SLC35F1, GPR146, ODAD4, SMTNL2, FAM217B, PPEF1, DAPL1, RBM14, MMS19, CCDC63, C10orf71, HSPA12B,
IL20RA, BPIFA1, MED1, TRIML1, PCDHA1, CD37, IGSF6, SEPTIN5, PCOLCE, KLF6, NPY, ING5, DLX3, EGR3, MEIOC, GPX8, PPP6R2, DCAF7, WDR38, CHN2, DCAF11, KIF24, ABL1, MARVELD1, PNOC,
NT5DC3, PTH1R, FRMD6, KCTD12, UQCRQ, ZPLD1, RIMS2, MYOM3, CRNKL1, ATP13A5, INAVA, C3AR1, MUSTN1, IGFBP4, SGSM2, POU2AF3, DHX32, SLPI, FBLN2, SYT13, B3GNT2, CCDC134, EXOC6, NUP153, PAMR1,
MEF2D, OPCML, NUMBL, GALNT14, LRATD1, OSBPL3, PLSCR4, MEF2C, TMEM114, C1QC, KIF4A, EXOC3L2, CCNY, UNC5D, CELF4, NLRC4, SNCA, ALG3, INTS14, CTDSPL, RNF186, IGSF8, SECISBP2L, PSAPL1, HIPK2,
POU5F1, SETD7, CRABP2, TNFAIP2, NHERF4, SUSD1, GOT1L1, AKAP3, HDGFL3, OR56A4, MFGE8, SH3BP5, FBXL6, DPPA2, SLC25A44, TMOD3, KLHL5, EN2, BRDT, LHFPL2, RAMP2, CEMIP, SLC9A3, FCGR2A, SLC2A13,
AP2A2, SIRPA, CXCL14, NECAB1, SLC66A2, PHETA2, DNAL4, CAMK2A, PLK2, HS3ST1, APPL2, TXN2, CD46, TLR9, IL16, SLC6A7, GJB2, NRXN1, PAG1, TBX10, PLEKHM1, PCDHA10, AKAP8L, RIPOR2, ADGRF5,
GPRIN1, CHRNE, SLC22A6, RBM39, SLC25A23, FAT4, MYL12B, NPAS2, PROX1, DYRK1A, TSGA10, DENND10, CASZ1, COL4A1, GTF3C4, OR6K2, RMDN1, VSIR, PTPRK, TULP3, CNOT8, FOXA1, C9orf43, ZNRF1, ZNF717,
STUM, P2RY12, CCAR1, COL25A1, PHF3, C10orf53, PCDHA4, KCNG3, SKI, SMTN, FCER1G, POU5F2, DENND2B, PGM2, CSF3R, SLC25A41, RXRG, SELENON, PRR9, CYP17A1, FXYD1, CCL11, ARNT, GPR153, DYRK1B,
ADH5, PRDM10, BARHL2, TTPA, FOXJ2, RGS8, TNPO3, RPS6KA2, RASSF7, MIER2, SLC6A1, EXD2, ACAP2, CAPSL, PCDHGB2, FBXL3, BPIFA3, GSTM1, TSPAN14, IGFBP3, TOP2A, HNF4A, RAB8B, ITPRIPL2, CCN3,
RNF215, TMEM53, PXMP2, UGT2B17, USHBP1, ADAMTSL1, SP110, PCDHAC1, RPL30, RPL5, NAV2, SCHIP1, CNR1, SLC16A7, ODF2, IGFBP5, MEAF6, SEMA6C, SLC16A13, RRAS2, POLR2K, GADD45G, SYNPR, CFB, PHGDH,
LOXL2, LINGO1, NCF2, GABRB1, ZW10, RHOBTB2, STMN1, LRRC8D, TRIM6-TRIM34, CDKN1A, COL1A2, PLK5, SLC26A3, ARHGAP31, OTX2, SOX12, ENO4, OSR1, SPACA9, CUL7, FGD5, ERCC8, MYL1, IFI35, HSPB7,
RFX3, AP1S3, SOX14, BORCS6, CSRNP3, PUM2, CCN1, SNRNP40, FBXL19, BDH2, CDC42EP5, SH3YL1, TMEM47, LRRC59, MBOAT1, SLC26A11, EPS8L3, GLDC, TRPC5, TNFSF18, SOX8, CCL2, ENTPD1, TICAM1, UNCX,
KPRP, TNRC6B, C11orf91, NEO1, TSPAN5, CNTNAP3, CFAP141, METTL2A, LZTS3, RAD9B, HDC, CCT6B, LRRK2, TMEM154, ACOT1, C1D, ALDH3B1, SLC6A13, VPS13B, GPR17, BMF, PLEKHF1, STAB1, ACTN2, RAG1,
CALML4, FKRP, TXNDC11, THAP2, SRMS, USP18, CHML, SMAD2, PCDHA3, CDH5, PARD6B, TGIF2LX, TOE1, DISP3, ZNF354A, PCDHA11, ZSWIM3, SYT9, CIMAP1A, ZFP3, DLL1, CWC22, BMP2, SUMO2, INO80,
OMP, LMO2, LYPD6, KANSL1L, ASIC3, ATG9B, KMT2B, DBT, PLXNB2, TMEM138, TSACC, TRANK1, STRA6, CADM2, ARHGAP29, SYCP2, NELFE, CYP1A1, EML5, CNDP1, SLX9, SSBP4, STRA8, OPN3, SELENOS,
C12orf56, RIMS3, FOSL1, PHC3, NFIX, TMEM237, PCSK5, CWC15, RRM1, CHMP4C, APOA5, CPSF1, PDE9A, CA12, ZNF280C, STAG3, NECTIN2, GPRASP3, BHLHE40, STON2, ZIC1, RFX2, MSR1, CRHR2, GRN,
ZNF428, SLC1A2, ISLR, CDK5R1, CNTN5, UBE2D1, H2AC15, SPATA24, SOD3, SNX30, TDP1, WASF1, ASNSD1, KLF5, TAAR9
